Organism: Homo sapiens
Source: Human Phenotype Ontology gene annotations

Genes with this phenotype in their diseases (8):
- ATXN1 (ataxin 1): spinocerebellar ataxia type 1 (OMIM:164400)
- ATXN2 (ataxin 2): spinocerebellar ataxia type 2 (OMIM:183090)
- ATXN7 (ataxin 7): spinocerebellar ataxia 7 (OMIM:164500)
- COQ2 (coenzyme Q2, polyprenyltransferase): multiple system atrophy (OMIM:146500)
- ERCC6 (ERCC excision repair 6, chromatin remodeling factor): De Sanctis-Cacchione syndrome (OMIM:278800, 2/2)
- IARS2 (isoleucyl-tRNA synthetase 2, mitochondrial): Leigh syndrome (ORPHA:506, occasional)
- MBTPS2 (membrane bound transcription factor peptidase, site 2): IFAP syndrome 1, with or without BRESHECK syndrome (OMIM:308205)
- TTC19 (tetratricopeptide repeat domain 19): mitochondrial complex III deficiency nuclear type 2 (OMIM:615157)

Phenotype: Olivopontocerebellar atrophy
Neuronal degeneration in the cerebellum, pontine nuclei, and inferior olivary nucleus.
Identifier: HP:0002542
Synonyms: Olivopontocerebellar degeneration
Parent terms: is a Abnormal cerebellum morphology
